esophagus smooth muscle
Mus musculus, Alliance of Genome Resources curated wild-type expression

Identifier: EMAPA:35323
Parent terms: is a alimentary system smooth muscle; part of esophagus muscularis
Aspect: anatomical structure

Genes expressed here (7):
- Nos1 (nitric oxide synthase 1, neuronal): (TS27, immunohistochemistry) PMID:9303529
- Myocd (myocardin): (TS27, knock-in reporter) PMID:25174608
- Myh11 (myosin, heavy polypeptide 11, smooth muscle): (TS28, knock-in reporter) PMID:33356387
- Nt5c3 (5'-nucleotidase, cytosolic III): (TS28, immunohistochemistry) PMID:11180800
- Syp (synaptophysin): (TS27, immunohistochemistry) PMID:9303529
- Synm (synemin, intermediate filament protein): (TS28, immunohistochemistry) PMID:15265691; (TS27, immunohistochemistry) PMID:15265691
- Acta2 (actin alpha 2, smooth muscle, aorta): (TS28, immunohistochemistry) PMID:28973166; (TS27, immunohistochemistry) PMID:28973166
